microRNA set: homophilic cell adhesion via plasma membrane adhesion molecules (GO:0007156)
Species: Homo sapiens
Database: miEAA, GO Annotations indirect mature

microRNAs (803):
hsa-miR-6722-3p, hsa-let-7f-1-3p, hsa-miR-576-3p, hsa-miR-3977, hsa-miR-17-5p, hsa-miR-106b-5p, hsa-miR-6885-5p, hsa-miR-660-3p, hsa-miR-520d-5p, hsa-miR-4789-5p, hsa-miR-1244, hsa-miR-7152-5p, hsa-miR-3620-3p, hsa-miR-510-3p, hsa-miR-3692-3p, hsa-miR-520b-3p, hsa-miR-6768-3p, hsa-miR-3612, hsa-miR-1255b-5p, hsa-miR-4479, hsa-miR-127-5p, hsa-miR-4700-5p, hsa-miR-548o-5p, hsa-miR-2114-3p, hsa-miR-4307,
hsa-miR-939-3p, hsa-miR-629-3p, hsa-miR-4476, hsa-miR-186-3p, hsa-miR-128-3p, hsa-miR-515-3p, hsa-miR-548am-3p, hsa-miR-519d-3p, hsa-miR-548aq-5p, hsa-miR-5003-3p, hsa-miR-302f, hsa-miR-548as-3p, hsa-miR-15b-5p, hsa-miR-342-5p, hsa-miR-548ae-3p, hsa-miR-4283, hsa-miR-6742-3p, hsa-miR-548az-5p, hsa-miR-526b-5p, hsa-miR-656-3p, hsa-miR-3529-3p, hsa-miR-1915-3p, hsa-miR-7109-5p, hsa-miR-1299, hsa-miR-3074-3p,
hsa-miR-6869-5p, hsa-miR-4713-5p, hsa-miR-203a-3p, hsa-miR-4494, hsa-miR-23a-3p, hsa-miR-190a-3p, hsa-miR-1185-1-3p, hsa-miR-4639-3p, hsa-miR-6827-3p, hsa-miR-3192-3p, hsa-miR-410-3p, hsa-miR-5189-3p, hsa-miR-143-3p, hsa-miR-155-5p, hsa-miR-197-3p, hsa-miR-92a-2-5p, hsa-miR-3179, hsa-miR-126-3p, hsa-miR-138-2-3p, hsa-miR-4513, hsa-miR-548w, hsa-miR-557, hsa-miR-6890-5p, hsa-miR-888-5p, hsa-miR-6835-3p,
hsa-miR-4643, hsa-miR-4480, hsa-miR-4292, hsa-miR-185-3p, hsa-miR-205-3p, hsa-miR-4797-5p, hsa-miR-6770-5p, hsa-miR-4637, hsa-miR-4784, hsa-miR-6873-3p, hsa-miR-548n, hsa-miR-495-3p, hsa-miR-4322, hsa-miR-30a-3p, hsa-miR-6796-5p, hsa-miR-3149, hsa-miR-5689, hsa-miR-6794-5p, hsa-miR-129-1-3p, hsa-miR-520c-3p, hsa-miR-6848-5p, hsa-miR-211-5p, hsa-miR-507, hsa-miR-128-1-5p, hsa-miR-3910,
hsa-miR-216a-3p, hsa-miR-6083, hsa-miR-103a-2-5p, hsa-miR-6833-3p, hsa-miR-200b-3p, hsa-miR-3153, hsa-miR-4731-3p, hsa-miR-514b-5p, hsa-miR-19b-3p, hsa-miR-302b-3p, hsa-miR-6134, hsa-miR-300, hsa-miR-4279, hsa-miR-548h-5p, hsa-miR-128-2-5p, hsa-miR-765, hsa-miR-1238-3p, hsa-miR-548ah-5p, hsa-miR-4701-3p, hsa-miR-3606-3p, hsa-miR-3914, hsa-miR-15a-3p, hsa-miR-1295b-3p, hsa-miR-4783-5p, hsa-miR-8062,
hsa-miR-3911, hsa-miR-4498, hsa-miR-3163, hsa-let-7a-3p, hsa-miR-3124-3p, hsa-miR-19a-3p, hsa-miR-6090, hsa-miR-450b-3p, hsa-miR-133b, hsa-miR-4296, hsa-miR-7703, hsa-miR-548ay-3p, hsa-miR-548ap-5p, hsa-miR-5591-5p, hsa-miR-6761-5p, hsa-miR-6845-3p, hsa-miR-3147, hsa-miR-6766-5p, hsa-miR-2861, hsa-miR-6877-3p, hsa-miR-4703-3p, hsa-miR-514b-3p, hsa-miR-4265, hsa-miR-513a-3p, hsa-miR-6791-3p,
hsa-miR-4782-3p, hsa-miR-4468, hsa-miR-30a-5p, hsa-miR-512-3p, hsa-miR-8079, hsa-miR-583, hsa-miR-548ad-5p, hsa-miR-519a-3p, hsa-miR-1910-5p, hsa-miR-6895-5p, hsa-miR-139-3p, hsa-miR-6729-3p, hsa-miR-126-5p, hsa-miR-548aq-3p, hsa-miR-4753-5p, hsa-miR-6074, hsa-miR-4769-3p, hsa-miR-432-3p, hsa-miR-6747-3p, hsa-miR-411-5p, hsa-miR-1287-5p, hsa-miR-93-5p, hsa-miR-4716-3p, hsa-miR-552-5p, hsa-miR-6840-3p,
hsa-miR-183-5p, hsa-miR-761, hsa-miR-4445-5p, hsa-miR-6505-5p, hsa-miR-6770-3p, hsa-miR-588, hsa-miR-6759-5p, hsa-miR-4722-3p, hsa-miR-122-3p, hsa-miR-6736-3p, hsa-miR-3606-5p, hsa-miR-1183, hsa-miR-15a-5p, hsa-miR-6730-3p, hsa-miR-5006-3p, hsa-miR-1343-5p, hsa-miR-4723-3p, hsa-miR-4633-3p, hsa-miR-6813-5p, hsa-miR-130b-5p, hsa-miR-4327, hsa-miR-6756-5p, hsa-miR-7150, hsa-miR-6886-3p, hsa-miR-4462,
hsa-miR-5581-5p, hsa-miR-4766-5p, hsa-miR-6855-3p, hsa-miR-3170, hsa-miR-4644, hsa-miR-29a-5p, hsa-miR-4300, hsa-miR-20b-5p, hsa-miR-661, hsa-miR-4728-5p, hsa-miR-3667-3p, hsa-miR-222-3p, hsa-miR-4464, hsa-miR-548j-3p, hsa-miR-4768-5p, hsa-miR-5196-5p, hsa-miR-548y, hsa-miR-374a-5p, hsa-miR-489-3p, hsa-miR-4694-5p, hsa-miR-4691-5p, hsa-miR-7109-3p, hsa-miR-548i, hsa-miR-548s, hsa-miR-625-5p,
hsa-miR-6881-3p, hsa-miR-4701-5p, hsa-miR-1298-5p, hsa-miR-2277-3p, hsa-miR-7-1-3p, hsa-miR-142-5p, hsa-miR-548c-5p, hsa-miR-3681-5p, hsa-miR-6827-5p, hsa-miR-302e, hsa-miR-548as-5p, hsa-miR-365b-5p, hsa-miR-6849-5p, hsa-miR-664a-3p, hsa-miR-1207-5p, hsa-miR-8065, hsa-miR-6771-3p, hsa-miR-5001-5p, hsa-miR-486-5p, hsa-miR-5700, hsa-miR-3679-3p, hsa-miR-6820-5p, hsa-miR-4801, hsa-miR-921, hsa-miR-6807-5p,
hsa-miR-1296-5p, hsa-miR-3175, hsa-miR-302c-5p, hsa-miR-6825-5p, hsa-miR-361-3p, hsa-miR-4717-5p, hsa-miR-4428, hsa-miR-6788-5p, hsa-miR-149-5p, hsa-miR-6513-5p, hsa-miR-7160-3p, hsa-miR-6499-3p, hsa-miR-769-5p, hsa-miR-612, hsa-miR-6132, hsa-miR-764, hsa-miR-494-3p, hsa-miR-1276, hsa-miR-4271, hsa-miR-338-3p, hsa-miR-216a-5p, hsa-miR-548an, hsa-miR-4727-5p, hsa-miR-610, hsa-miR-195-3p,
hsa-miR-34c-5p, hsa-miR-3135b, hsa-miR-4435, hsa-miR-6511a-5p, hsa-miR-5193, hsa-miR-144-3p, hsa-miR-3924, hsa-miR-520d-3p, hsa-miR-8084, hsa-miR-5589-3p, hsa-miR-376c-5p, hsa-miR-33b-5p, hsa-miR-1193, hsa-miR-335-5p, hsa-miR-216b-3p, hsa-miR-744-3p, hsa-miR-526b-3p, hsa-miR-520a-3p, hsa-miR-21-3p, hsa-miR-4278, hsa-miR-4704-3p, hsa-miR-6852-3p, hsa-miR-6829-3p, hsa-miR-3187-3p, hsa-miR-3909,
hsa-miR-877-3p, hsa-miR-8073, hsa-miR-5089-5p, hsa-miR-200c-3p, hsa-miR-5699-3p, hsa-miR-7161-3p, hsa-miR-6743-5p, hsa-miR-3928-3p, hsa-miR-651-5p, hsa-miR-98-3p, hsa-miR-6794-3p, hsa-miR-4460, hsa-miR-3928-5p, hsa-miR-451a, hsa-miR-330-3p, hsa-miR-503-3p, hsa-miR-1253, hsa-miR-4763-5p, hsa-miR-6849-3p, hsa-miR-219a-5p, hsa-miR-218-5p, hsa-miR-499b-5p, hsa-miR-8068, hsa-miR-1-3p, hsa-miR-1273h-5p,
hsa-miR-508-3p, hsa-miR-5787, hsa-miR-20a-5p, hsa-miR-4308, hsa-miR-4684-5p, hsa-miR-4467, hsa-miR-4778-5p, hsa-miR-4311, hsa-miR-365a-5p, hsa-miR-6784-5p, hsa-miR-548aj-3p, hsa-miR-944, hsa-miR-548ay-5p, hsa-miR-3689b-3p, hsa-miR-6128, hsa-miR-939-5p, hsa-miR-4796-3p, hsa-miR-6512-5p, hsa-miR-6801-3p, hsa-miR-5589-5p, hsa-miR-3184-5p, hsa-miR-24-3p, hsa-miR-10a-3p, hsa-miR-30c-2-3p, hsa-miR-4747-5p,
hsa-miR-2355-5p, hsa-miR-145-3p, hsa-miR-6500-5p, hsa-miR-4521, hsa-let-7a-2-3p, hsa-miR-888-3p, hsa-miR-3619-5p, hsa-miR-3136-5p, hsa-miR-3622b-5p, hsa-miR-544a, hsa-miR-6769b-3p, hsa-miR-1262, hsa-miR-149-3p, hsa-miR-920, hsa-miR-875-3p, hsa-miR-377-3p, hsa-miR-6855-5p, hsa-miR-133a-3p, hsa-miR-3183, hsa-miR-4762-3p, hsa-miR-3913-3p, hsa-miR-8056, hsa-let-7f-2-3p, hsa-miR-5580-3p, hsa-miR-8485,
hsa-miR-216b-5p, hsa-miR-636, hsa-miR-6731-5p, hsa-miR-670-3p, hsa-miR-4306, hsa-miR-548e-5p, hsa-miR-7852-3p, hsa-miR-6856-5p, hsa-miR-6892-3p, hsa-miR-106a-5p, hsa-miR-4448, hsa-miR-1270, hsa-miR-1264, hsa-miR-7844-5p, hsa-miR-620, hsa-miR-605-3p, hsa-miR-3150a-3p, hsa-miR-7110-3p, hsa-miR-548d-5p, hsa-miR-2114-5p, hsa-miR-6780b-5p, hsa-miR-5692a, hsa-miR-6776-5p, hsa-miR-367-5p, hsa-miR-6719-3p,
hsa-miR-3680-3p, hsa-miR-193b-5p, hsa-miR-4725-3p, hsa-miR-582-3p, hsa-miR-6867-5p, hsa-miR-3662, hsa-miR-6792-3p, hsa-miR-6795-5p, hsa-miR-30d-3p, hsa-miR-6811-5p, hsa-miR-5590-3p, hsa-miR-519b-3p, hsa-miR-3151-5p, hsa-miR-548ah-3p, hsa-miR-429, hsa-miR-556-3p, hsa-miR-124-3p, hsa-miR-5009-3p, hsa-miR-21-5p, hsa-miR-4787-5p, hsa-miR-302d-5p, hsa-miR-558, hsa-miR-320a-3p, hsa-miR-506-3p, hsa-miR-4781-3p,
hsa-miR-196a-5p, hsa-miR-6777-3p, hsa-miR-372-3p, hsa-miR-328-5p, hsa-miR-140-3p, hsa-miR-6857-3p, hsa-miR-194-5p, hsa-miR-4725-5p, hsa-miR-548at-5p, hsa-miR-5688, hsa-miR-6726-5p, hsa-miR-185-5p, hsa-miR-3691-5p, hsa-miR-10a-5p, hsa-miR-3609, hsa-miR-377-5p, hsa-miR-519c-3p, hsa-miR-6806-3p, hsa-miR-624-3p, hsa-miR-208b-5p, hsa-miR-1976, hsa-miR-548x-3p, hsa-miR-508-5p, hsa-miR-6789-5p, hsa-miR-6785-5p,
hsa-miR-6727-3p, hsa-miR-6778-3p, hsa-miR-5186, hsa-miR-6810-3p, hsa-miR-6764-5p, hsa-miR-3145-3p, hsa-miR-7107-5p, hsa-miR-7855-5p, hsa-miR-6891-5p, hsa-miR-4683, hsa-miR-615-3p, hsa-miR-299-5p, hsa-miR-3646, hsa-miR-559, hsa-miR-450b-5p, hsa-miR-3141, hsa-miR-744-5p, hsa-miR-6781-3p, hsa-miR-4282, hsa-miR-493-5p, hsa-miR-627-3p, hsa-miR-4492, hsa-miR-4272, hsa-miR-4441, hsa-miR-1827,
hsa-miR-29c-3p, hsa-miR-590-3p, hsa-miR-6846-5p, hsa-miR-6732-3p, hsa-miR-623, hsa-miR-202-5p, hsa-miR-6721-5p, hsa-miR-4753-3p, hsa-miR-4505, hsa-miR-8089, hsa-miR-4749-5p, hsa-miR-215-5p, hsa-miR-483-3p, hsa-miR-4738-3p, hsa-miR-4425, hsa-miR-302a-3p, hsa-miR-4493, hsa-miR-4447, hsa-miR-205-5p, hsa-miR-548ae-5p, hsa-miR-30c-5p, hsa-miR-6779-5p, hsa-miR-7702, hsa-miR-25-3p, hsa-miR-214-3p,
hsa-miR-4484, hsa-miR-4775, hsa-let-7b-3p, hsa-miR-130b-3p, hsa-miR-412-3p, hsa-miR-6749-3p, hsa-miR-548bb-5p, hsa-miR-125a-3p, hsa-miR-34a-5p, hsa-miR-371a-5p, hsa-miR-302d-3p, hsa-miR-6736-5p, hsa-miR-6780a-5p, hsa-miR-7111-3p, hsa-miR-374b-5p, hsa-miR-6858-5p, hsa-miR-4756-3p, hsa-miR-3160-3p, hsa-miR-4726-3p, hsa-miR-6860, hsa-miR-134-5p, hsa-miR-548ap-3p, hsa-miR-193b-3p, hsa-miR-3173-3p, hsa-miR-6777-5p,
hsa-miR-548t-5p, hsa-miR-587, hsa-miR-6728-5p, hsa-miR-548ab, hsa-miR-6766-3p, hsa-miR-548j-5p, hsa-miR-1261, hsa-miR-922, hsa-miR-1279, hsa-miR-324-5p, hsa-miR-218-2-3p, hsa-miR-4763-3p, hsa-miR-2115-3p, hsa-miR-548c-3p, hsa-miR-4796-5p, hsa-miR-192-5p, hsa-miR-6739-5p, hsa-miR-3150b-3p, hsa-miR-524-5p, hsa-miR-17-3p, hsa-miR-646, hsa-miR-548au-5p, hsa-miR-10b-5p, hsa-miR-122b-5p, hsa-miR-6780a-3p,
hsa-miR-3617-3p, hsa-miR-3171, hsa-miR-199a-5p, hsa-miR-32-5p, hsa-miR-548am-5p, hsa-miR-2110, hsa-miR-4531, hsa-miR-1266-3p, hsa-miR-373-3p, hsa-miR-92a-3p, hsa-miR-4328, hsa-miR-340-5p, hsa-miR-5007-5p, hsa-miR-6754-5p, hsa-miR-30e-3p, hsa-miR-4270, hsa-miR-221-3p, hsa-miR-4421, hsa-miR-4529-5p, hsa-miR-876-3p, hsa-miR-520e-3p, hsa-miR-5582-3p, hsa-miR-6752-3p, hsa-miR-548aa, hsa-miR-182-5p,
hsa-miR-548b-3p, hsa-miR-3074-5p, hsa-miR-16-5p, hsa-miR-3192-5p, hsa-miR-3202, hsa-miR-6885-3p, hsa-miR-6086, hsa-miR-4766-3p, hsa-miR-1304-3p, hsa-miR-6809-3p, hsa-miR-5189-5p, hsa-miR-6892-5p, hsa-miR-4706, hsa-miR-6819-3p, hsa-miR-6871-5p, hsa-miR-7106-5p, hsa-miR-6783-5p, hsa-miR-561-3p, hsa-miR-5586-3p, hsa-miR-514a-3p, hsa-miR-1185-2-3p, hsa-miR-4740-3p, hsa-miR-652-5p, hsa-miR-4666a-3p, hsa-miR-8052,
hsa-miR-455-3p, hsa-miR-1323, hsa-miR-217-5p, hsa-miR-331-3p, hsa-miR-6817-5p, hsa-miR-1245a, hsa-miR-6844, hsa-miR-486-3p, hsa-miR-224-5p, hsa-miR-215-3p, hsa-miR-4793-3p, hsa-miR-4452, hsa-miR-6085, hsa-miR-1255a, hsa-miR-4297, hsa-miR-145-5p, hsa-miR-33a-5p, hsa-miR-337-3p, hsa-miR-4504, hsa-miR-1179, hsa-miR-6864-3p, hsa-miR-4524a-3p, hsa-miR-501-5p, hsa-miR-493-3p, hsa-miR-1324,
hsa-miR-3672, hsa-miR-100-3p, hsa-miR-181a-5p, hsa-miR-644a, hsa-miR-5571-5p, hsa-miR-31-3p, hsa-miR-6805-5p, hsa-miR-513c-3p, hsa-miR-29a-3p, hsa-miR-3162-3p, hsa-miR-5011-5p, hsa-miR-6867-3p, hsa-miR-6763-5p, hsa-miR-6788-3p, hsa-miR-9-3p, hsa-miR-204-5p, hsa-miR-3915, hsa-miR-4512, hsa-miR-346, hsa-miR-6515-3p, hsa-miR-6760-3p, hsa-miR-4475, hsa-miR-1236-3p, hsa-miR-4689, hsa-miR-4736,
hsa-miR-504-5p, hsa-miR-656-5p, hsa-miR-6883-5p, hsa-miR-7-2-3p, hsa-miR-511-3p, hsa-miR-1909-3p, hsa-miR-589-3p, hsa-miR-3934-5p, hsa-miR-3922-5p, hsa-miR-2467-3p, hsa-miR-4799-3p, hsa-miR-30c-1-3p, hsa-miR-6742-5p, hsa-miR-6516-5p, hsa-miR-9-5p, hsa-miR-129-2-3p, hsa-miR-574-5p, hsa-miR-4439, hsa-miR-423-3p, hsa-miR-542-5p, hsa-miR-186-5p, hsa-miR-376b-5p, hsa-miR-484, hsa-miR-6088, hsa-miR-570-3p,
hsa-miR-6887-5p, hsa-miR-4773, hsa-miR-146a-5p, hsa-miR-4252, hsa-miR-6889-5p, hsa-miR-630, hsa-miR-1252-5p, hsa-miR-4291, hsa-miR-6511b-5p, hsa-miR-938, hsa-miR-580-3p, hsa-miR-603, hsa-miR-4802-3p, hsa-miR-5192, hsa-miR-4770, hsa-miR-4755-5p, hsa-miR-5588-5p, hsa-miR-6799-5p, hsa-miR-4524b-3p, hsa-miR-183-3p, hsa-miR-4533, hsa-miR-4688, hsa-miR-6824-5p, hsa-miR-4752, hsa-miR-6733-5p,
hsa-miR-2682-3p, hsa-miR-650, hsa-miR-552-3p, hsa-miR-29b-3p, hsa-miR-4257, hsa-miR-4502, hsa-miR-4695-3p, hsa-miR-3681-3p, hsa-miR-4710, hsa-miR-129-5p, hsa-miR-567, hsa-miR-3140-3p, hsa-miR-3156-5p, hsa-miR-619-5p, hsa-miR-92b-3p, hsa-miR-490-5p, hsa-miR-8064, hsa-miR-1285-3p, hsa-miR-4697-3p, hsa-miR-548b-5p, hsa-miR-423-5p, hsa-miR-4727-3p, hsa-miR-151a-3p, hsa-miR-1281, hsa-miR-18a-3p,
hsa-miR-138-5p, hsa-miR-340-3p, hsa-miR-3689c, hsa-miR-339-5p, hsa-miR-101-3p, hsa-miR-4422, hsa-miR-6878-5p, hsa-miR-153-5p, hsa-miR-6787-3p, hsa-miR-762, hsa-miR-548a-5p, hsa-miR-6832-3p, hsa-miR-513c-5p, hsa-miR-6720-5p, hsa-miR-4668-5p, hsa-miR-302b-5p, hsa-miR-6823-3p, hsa-miR-6734-3p, hsa-miR-375-3p, hsa-miR-3613-3p, hsa-miR-208a-5p, hsa-miR-3199, hsa-miR-548ar-5p, hsa-miR-188-3p, hsa-miR-6874-5p,
hsa-miR-548ak, hsa-miR-1910-3p, hsa-miR-381-3p, hsa-miR-6791-5p, hsa-miR-223-3p, hsa-miR-6876-5p, hsa-miR-452-3p, hsa-miR-6877-5p, hsa-miR-4667-5p, hsa-miR-3154, hsa-miR-147a, hsa-miR-200c-5p, hsa-miR-578, hsa-miR-6512-3p, hsa-miR-5704, hsa-let-7g-3p, hsa-miR-421, hsa-miR-1265, hsa-miR-4472, hsa-miR-6863, hsa-let-7b-5p, hsa-miR-1277-5p, hsa-miR-2392, hsa-miR-513a-5p, hsa-miR-3187-5p,
hsa-miR-491-5p, hsa-miR-6758-5p, hsa-miR-769-3p, hsa-miR-6506-5p, hsa-miR-548at-3p, hsa-miR-3689a-3p, hsa-miR-1234-3p, hsa-miR-30b-3p, hsa-miR-548t-3p, hsa-miR-125b-5p, hsa-miR-297, hsa-miR-943, hsa-miR-7-5p, hsa-miR-4720-5p, hsa-miR-1250-3p, hsa-miR-4731-5p, hsa-miR-8085, hsa-miR-873-3p, hsa-miR-425-5p, hsa-miR-221-5p, hsa-miR-6126, hsa-miR-6836-5p, hsa-miR-4284, hsa-miR-26b-5p, hsa-miR-27b-5p,
hsa-miR-302c-3p, hsa-miR-7850-5p, hsa-miR-6817-3p
